# pyrimidine ribonucleotide biosynthetic process

Organism: Xenopus tropicalis
Source: Gene Ontology annotations
Aspect: biological process
Evidence codes: IBA biological aspect of ancestor

The chemical reactions and pathways resulting in the formation of a pyrimidine ribonucleotide, a compound consisting of nucleoside (a pyrimidine base linked to a ribose sugar) esterified with a phosphate group at either the 3' or 5'-hydroxyl group of the sugar.

Genes annotated directly (1):
- dhodh (dihydroorotate dehydrogenase (quinone)): involved in, IBA

Further genes annotated to more specific terms (19):
- nme5 (NME/NM23 family member 5)
- LOC116407971
- cmpk1 (cytidine monophosphate (UMP-CMP) kinase 1, cytosolic)
- nme6 (NME/NM23 nucleoside diphosphate kinase 6)
- uck1 (uridine-cytidine kinase 1)
- uckl1 (uridine-cytidine kinase 1-like 1)
- nme9 (NME/NM23 family member 9)
- nme7 (NME/NM23 family member 7)
- cad (carbamoyl-phosphate synthetase 2, aspartate transcarbamylase, and dihydroorotase)
- ctps2 (CTP synthase 2)
- uck2 (uridine-cytidine kinase 2)
- nme4 (NME/NM23 nucleoside diphosphate kinase 4)
- umps (uridine monophosphate synthetase)
- ak9 (adenylate kinase 9)
- nme3 (NME/NM23 nucleoside diphosphate kinase 3)
- upp2 (uridine phosphorylase 2)
- nme2 (NME/NM23 nucleoside diphosphate kinase 2)
- upp1 (uridine phosphorylase 1)
- ctps1 (CTP synthase 1)

Identifier: GO:0009220
Synonyms: pyrimidine ribonucleotide anabolism; pyrimidine ribonucleotide biosynthesis; pyrimidine ribonucleotide formation; pyrimidine ribonucleotide synthesis
Parent terms: is a pyrimidine nucleotide biosynthetic process; is a pyrimidine ribonucleotide metabolic process; is a ribonucleotide biosynthetic process
Child terms with annotated genes: UMP biosynthetic process (9); UDP biosynthetic process (2); UTP biosynthetic process (7); CTP biosynthetic process (13); pyrimidine ribonucleotide salvage (7); CDP biosynthetic process (2)
